# PRDM2 (PR/SET domain 2)

Organism: Homo sapiens
Source: ChEA3 tissue library, all tissues
Content: genes co-expressed with the factor in samples of this tissue

Co-expressed genes (300):
REL, MARF1, RAB30, AKAP13, EP300, CYTH1, PPP1R16B, MYCBP2, HIVEP2, FCRL3, DENND4A, BLK, CCDC88C, NIN, KDM2A, HIVEP1, CHD2, SSH2, PAX5, FNBP1, PTK2B, SIK3, CYLD, SMG1, CD83,
CREBBP, IL21R, NKTR, NLRC5, IKZF3, KAT6A, ATXN7, HERC1, CLEC17A, CD19, CD37, FCRL1, STK4, BCL2, IRAG2, KLF13, EPC2, CELF2, OTUD1, IKZF1, TNFRSF13C, DOCK8, TACC1, PRKCB, ANKRD44,
HECTD4, DOCK2, TMEM131L, TRAPPC10, SLC12A6, HECA, KMT2C, ATOSA, PPTC7, SMARCA2, ARHGAP25, CCDC88B, PELI1, WNK1, NCKAP1L, TAGAP, CIITA, IPCEF1, P2RY10, KMT2A, NLRP1, TET3, AKNA, ZEB2, BMF,
CFLAR, OGA, UBE2J1, MECP2, HAPSTR1, SRRM2, FCRL5, NFKBIZ, WIPF1, TFEB, RBM33, MAP4K1, RUBCNL, SPEN, FCMR, MAP3K1, EIF4ENIF1, ARID1A, MEF2D, LY75, RUBCN, RCSD1, ZCCHC2, PHF12, PTPRC,
JMJD1C, OTULIN, BTG2, SP100, DOCK10, AFTPH, IRF4, SNX29, CRYBG1, AC096921.2, BAZ2A, BACH1, FCRL2, SUSD6, PIK3CD, CYTIP, SCAF8, TET2, LENG8, TSPYL2, ELF1, SYNE3, FAM13B, BCL2L11, LCP1,
MBNL1, RHOH, SWAP70, ITSN2, MED13L, YLPM1, CEP350, USP34, JUND, CD22, CYFIP2, KMT2E, USP3, EPC1, CARMIL2, DOCK11, ELK4, RUNX3, TMC8, MYO1G, OGT, LRCH1, RP11-802O23.4, DDX17, GPCPD1,
PATL2, FAM107B, SMCHD1, CAMK1D, ATM, SNX29P2, DUSP10, FCHSD2, FGD2, RASGRP2, PDE4B, CARD11, LYN, BTG1, PIK3CG, FMNL1, ETS1, KDM6B, DGKD, GPR174, RP11-393I2.2, STAG3, PLEKHA2, WDR26, ARHGAP30,
KDM5A, SMAP2, GVINP1, LAPTM5, VAMP1, MS4A1, RGS13, SP140, NIPBL, PACS1, USF3, CD79A, INPP5D, SETD2, DNHD1, MOB3A, EIF2AK3, CTB-133G6.1, BOD1L1, DDX3Y, MYO9B, JAK3, ARHGEF1, YPEL2, CRTC2,
TUT7, SEMA4D, ATP8A1, RIPOR2, USP36, SPOCK2, UHRF2, MAP3K5, IQSEC1, P2RY8, IL4R, GATAD2B, PER1, AKAP11, TEP1, FNBP4, DDHD1, GAB2, SLFN12L, RAPGEF1, ATXN1, ARHGAP45, CTD-2207O23.3, RP11-437B10.1, STAT6,
HLA-DQA1, WDFY4, RERE, HMGB3P9, PHF21A, PCF11, MSL2, ITPKB, SFMBT2, LY9, RASSF5, RBM5, RASSF2, SETD1B, MYLIP, TUT4, XRN1, MIDEAS, HERPUD1, TTBK1, PTPN6, PNRC1, SF1, CCDC69, IL10RA,
NR3C1, ZNF318, KDM7A, CD48, PTPRE, SNRK, MLLT6, CLEC2D, GAS7, LRRC37A4P, CXCR5, VPS13D, PPP4R3A, POGZ, RBM6, EHMT1, ST6GAL1, USP24, FBRS, HTT, PIK3CA, BLTP1, ZNF407, NFAT5, IDS,
HVCN1, INPP4A, SPG11, NFKB1, CDC42SE1, SRCAP, NIBAN3, SYK, ZNF592, FAM53B, CLK1, ANKRD33B, DENND1C, FCER2, HCLS1, ETV6, EVL, KAT2B, DNAH1, TMC6, BICRAL, NDE1, RP11-488L18.4, AFF1, IL9RP3
